# enlarged vestibular aqueduct

Organism: Homo sapiens
Source: Alliance of Genome Resources disease annotations
Evidence codes: IEA electronic annotation

A vestibular disease that is characterized by progressive hearing loss resulting from congenital enlargement of the vestibular aqueducts.

Associated genes (1):
- ATP6V1B1 (ATPase H+ transporting V1 subunit B1): implicated via orthology, IEA based on Atp6v1b1 (Mmu)

Further genes annotated to more specific terms (3):
SLC26A4, FOXI1, KCNJ10

Identifier: DOID:0050332
Synonyms: EVA; large vestibular aqueduct
Parent terms: is a vestibular disease
Child terms with annotated genes: autosomal recessive nonsyndromic deafness 4 (3)
